Organism: Danio rerio
Source: Gene Ontology annotations
Aspect: biological process
Evidence codes: IMP mutant phenotype

Genes annotated directly (1):
- stat6 (signal transducer and activator of transcription 6, interleukin-4 induced): acts upstream of or within, IMP PMID:33761328

GO term: granuloma formation
The formation of nodular inflammatory lesions, usually small or granular, firm, persistent, well-structured, and containing compactly grouped T lymphocytes and modified phagocytes such as epithelioid cells, giant cells, and other macrophages. Granuloma formation represents a chronic inflammatory response initiated by various infectious and noninfectious agents. The center of a granuloma consists of fused macrophages, which can become necrotic.
Identifier: GO:0002432
Parent terms: is a immune effector process; part of chronic inflammatory response
